Organism: Bos taurus
Source: Gene Ontology annotations
Aspect: molecular function
Evidence codes: IBA biological aspect of ancestor; IEA electronic annotation

Genes annotated directly (1):
- GPR143 (G protein-coupled receptor 143): enables, IEA; IBA

GO term: L-DOPA binding
Binding to L-DOPA, the modified amino acid (2S)-2-amino-3-(3,4-dihydroxyphenyl)propanoic acid.
Identifier: GO:0072544
Parent terms: is a amino acid binding; is a carboxylic acid binding; is a modified amino acid binding
